mouth disease
Rattus norvegicus, Alliance of Genome Resources disease annotations

A gastrointestinal system disease that is located in the mouth.

Identifier: DOID:403
Synonyms: mouth diseases
Parent terms: is a sensory system disease; is a gastrointestinal system disease; is a Stomatognathic Diseases
Child terms with annotated genes: oral cavity carcinoma in situ (1); dental radicular dysplasia (1); mucositis (9); salivary gland disease (74); tooth disease (125); tongue disease (62); Behcet's disease (81); facial nerve disease (31); periodontal disease (103); oral submucous fibrosis (8); Mouth Abnormalities (75); Mouth Neoplasms (140); lip disease (94); stomatitis (26); oral mucosa leukoplakia (15)
Further genes annotated only to more specific terms: 489
Evidence codes: IAGP association of genotype and phenotype; IEA electronic annotation; IEP expression pattern; IMP mutant phenotype

Associated genes (49):
- Akap11 (A-kinase anchoring protein 11): marker via orthology, IEA based on AKAP11 (Hsa)
- Bmp4 (bone morphogenetic protein 4): marker via orthology, IEA based on BMP4 (Hsa)
- Cbr3 (carbonyl reductase 3): marker via orthology, IEA based on CBR3 (Hsa)
- Ccl12 (C-C motif chemokine ligand 12): implicated via orthology, IEA based on CCL2 (Hsa)
- Ccl2 (C-C motif chemokine ligand 2): implicated via orthology, IEA based on CCL2 (Hsa)
- Ccl20 (C-C motif chemokine ligand 20): marker via orthology, IEA based on CCL20 (Hsa)
- Ccr2 (C-C motif chemokine receptor 2): implicated via orthology, IEA based on CCR2 (Hsa)
- Ccr5 (C-C motif chemokine receptor 5): marker via orthology, IEA based on CCR5 (Hsa)
- Ccr6 (C-C motif chemokine receptor 6): marker via orthology, IEA based on CCR6 (Hsa)
- Cdkn1a (cyclin-dependent kinase inhibitor 1A): marker via orthology, IEA based on CDKN1A (Hsa)
- Crp (C-reactive protein): marker, IEP PMID:21625744
- Csf1 (colony stimulating factor 1): implicated, IAGP PMID:12379742; IAGP (Csf1<tl>) PMID:12379742; IAGP PMID:12074592
- Dnmt1 (DNA methyltransferase 1): marker via orthology, IEA based on DNMT1 (Hsa)
- Dnmt3b (DNA methyltransferase 3 beta): marker via orthology, IEA based on DNMT3B (Hsa) | implicated via orthology, IEA based on DNMT3B (Hsa)
- Erbb2 (erb-b2 receptor tyrosine kinase 2): marker, IEP PMID:17704947
- Erbb3 (erb-b2 receptor tyrosine kinase 3): marker, IEP PMID:17704947
- Ercc2 (ERCC excision repair 2, TFIIH core complex helicase subunit): implicated via orthology, IEA based on ERCC2 (Hsa)
- Ets1 (ETS proto-oncogene 1, transcription factor): marker, IEP PMID:17708355
- Fgfr1 (Fibroblast growth factor receptor 1): marker, IEP PMID:14699553
- Flg (filaggrin): marker via orthology, IEA based on FLG (Hsa)
- Fubp1 (far upstream element binding protein 1): marker via orthology, IEA based on FUBP1 (Hsa)
- Gstm1 (glutathione S-transferase mu 1): implicated via orthology, IEA based on GSTM1 (Hsa)
- Gstm2 (glutathione S-transferase mu 2): implicated via orthology, IEA based on GSTM1 (Hsa)
- Gstt1 (glutathione S-transferase theta 1): implicated via orthology, IEA based on GSTT1 (Hsa)
- Hras (HRas proto-oncogene, GTPase): marker, IEP PMID:19283661
- Hspd1 (heat shock protein family D (Hsp60) member 1): marker via orthology, IEA based on HSPD1 (Hsa)
- Hspd1l1 (heat shock protein family D (Hsp60) member 1 like 1): marker via orthology, IEA based on HSPD1 (Hsa)
- Il18 (interleukin 18): implicated via orthology, IEA based on IL18 (Hsa)
- Il1a (interleukin 1 alpha): marker via orthology, IEA based on IL1A (Hsa)
- Il2 (interleukin 2): implicated via orthology, IEA based on IL2 (Hsa)
- Il6 (interleukin 6): marker via orthology, IEA based on IL6 (Hsa)
- Kif4a (kinesin family member 4A): implicated via orthology, IEA based on KIF4A (Hsa)
- Mir155 (microRNA 155): marker via orthology, IEA based on MIR155 (Hsa)
- Mir19a (microRNA 19a): marker via orthology, IEA based on MIR19A (Hsa)
- Mmp2 (matrix metallopeptidase 2): marker via orthology, IEA based on MMP2 (Hsa)
- Nat1 (N-acetyltransferase 1): implicated via orthology, IEA based on NAT2 (Hsa)
- Nat2 (N-acetyltransferase 2): implicated via orthology, IEA based on NAT2 (Hsa)
- Nat3 (N-acetyltransferase 3): implicated via orthology, IEA based on NAT2 (Hsa)
- Nras (NRAS proto-oncogene, GTPase): marker, IEP PMID:17708355
- Plau (plasminogen activator, urokinase): implicated via orthology, IEA based on PLAU (Hsa)
- Ptgs2 (prostaglandin-endoperoxide synthase 2): implicated, IMP PMID:20051374
- Sod2 (superoxide dismutase 2): implicated via orthology, IEA based on SOD2 (Hsa)
- Stat4 (signal transducer and activator of transcription 4): implicated via orthology, IEA based on STAT4 (Hsa)
- Tbx21 (T-box transcription factor 21): marker, IEP PMID:37890261
- Tlr2 (toll-like receptor 2): marker via orthology, IEA based on TLR2 (Hsa)
- Tlr4 (toll-like receptor 4): marker via orthology, IEA based on TLR4 (Hsa)
- Tlr9 (toll-like receptor 9): marker via orthology, IEA based on TLR9 (Hsa)
- Tp53 (tumor protein p53): implicated via orthology, IEA based on TP53 (Hsa) | marker, IEP PMID:17595763
- Xrcc1 (X-ray repair cross complementing 1): implicated via orthology, IEA based on XRCC1 (Hsa)
